# decreased size of the pharyngeal region

Organism: Xenopus tropicalis
Source: Xenbase phenotype annotations

An abnormal reduction in the size of the pharyngeal region.

Genes whose perturbation gives this phenotype (1):
- coxfa4 (cytochrome c oxidase associated subunit FA4): CRISPR PMID:39967265

Identifier: XPO:0103358
Synonyms: abnormally small pharyngeal region
